Myrmecobius fasciatus: curated Gene Ontology annotations
Source: UniProt-GOA
Evidence codes: ISS sequence or structural similarity

mitochondrial inner membrane (cellular component, GO:0005743)
- MT-CYB (Cytochrome b): located in, ISS
